Disease: autosomal recessive intellectual developmental disorder 51
Species: Rattus norvegicus
Database: Alliance of Genome Resources disease annotations
Description: An autosomal recessive intellectual developmental disorder that has material basis in homozygous mutation in the HNMT gene on chromosome 2q22.
Identifier: DOID:0081214
Synonyms: INTELLECTUAL DISABILITY, AUTOSOMAL RECESSIVE 51; Mental Retardation, Autosomal Recessive 51; MRT51
Parent terms: is a autosomal recessive intellectual developmental disorder
Evidence codes: IEA electronic annotation

Associated genes (1):
- Hnmt (histamine N-methyltransferase): implicated via orthology, IEA based on HNMT (Hsa)
